389 min post first-cleavage Ce
Caenorhabditis elegans, WormBase development annotations

The time period encompassing the 389th minute post first cleavage at 20 Centigrade with respect to Sulston's lineage tree.

Identifier: WBls:0000500
Parent terms: is a occurrent; is a C. elegans life stage occurring during bean embryo; part of bean embryo Ce

Genes expressed at this stage: WBPaper00040986 (56):
- alr-1 (Homeobox ARX homolog alr-1)
- ama-1 (DNA-directed RNA polymerase II subunit RPB1)
- attf-4 (AT hook-containing protein attf-4)
- C25D7.10 (TPT domain-containing protein)
- C50F7.5 (Basic proline-rich protein)
- cdc-5L (Cell division cycle 5-like protein)
- ceh-16 (Homeobox protein engrailed-like ceh-16)
- ceh-21 (Homeobox protein ceh-21)
- ceh-41 (Homeobox domain-containing protein)
- ceh-43 (Homeobox domain-containing protein;Homeobox protein ceh-43)
- ceh-6 (Homeobox protein ceh-6)
- cep-1 (Transcription factor cep-1)
- cnd-1 (Neurogenic differentiation factor 1)
- dhhc-10 (Palmitoyltransferase)
- die-1 (C2H2-type domain-containing protein)
- dsl-1 (Delta-like protein dsl-1)
- egl-27 (Egg-laying defective protein 27;GATA-type domain-containing protein)
- egl-5 (Homeobox protein egl-5)
- elt-1 (GATA-type domain-containing protein;Transcription factor elt-1)
- elt-6 (Transcription factor elt-6)
- eor-1 (C2H2-type domain-containing protein;Zinc finger protein)
- F21D5.9 (C2H2-type domain-containing protein)
- fkh-4 (Forkhead box protein fkh-4)
- gadr-1 (pseudo)
- ges-1 (Gut esterase 1)
- glp-1 (glp-1/Notch intracellular domain)
- lin-26 (Transcription factor lin-26)
- lin-39 (Homeobox protein lin-39)
- lsy-27 (Zinc finger protein lsy-27)
- mab-5 (Homeobox protein mab-5)
- madf-10 (MADF domain-containing protein)
- mnm-2 (Zinc finger protein mnm-2)
- moe-3 (CCCH-type zinc finger protein moe-3)
- myrf-2 (Myelin regulatory factor homolog 2, N-terminal)
- nfyb-1 (Nuclear transcription factor Y subunit nfyb-1)
- nhr-171 (Nuclear receptor domain-containing protein)
- nhr-23 (Nuclear hormone receptor family member nhr-23)
- nhr-25 (Nuclear hormone receptor family member nhr-25)
- nhr-49 (NR LBD domain-containing protein;Nuclear hormone receptor family member nhr-49)
- nhr-68 (NR LBD domain-containing protein;Nuclear hormone receptor family member nhr-68)
- nhr-69 (Nuclear hormone receptor family member nhr-69)
- pal-1 (Homeobox protein pal-1)
- pgp-3 (Multidrug resistance protein pgp-3)
- pha-4 (Defective pharyngeal development protein 4)
- R144.3 (C2H2-type domain-containing protein)
- rad-54.L2 (Helicase ARIP4;Helicase ATP-binding domain-containing protein)
- rbm-26 (C3H1-type domain-containing protein;RRM domain-containing protein)
- saeg-2 (Suppressor of activated egl-4 protein 2)
- sdz-28 (BTB domain-containing protein)
- sup-37 (C2H2-type domain-containing protein)
- swsn-7 (ARID domain-containing protein;SWI/SNF chromatin remodeling complex subunit swsn-7)
- tbx-8 (T-box transcription factor tbx-8)
- tps-2 (Alpha,alpha-trehalose-phosphate synthase;Trehalose-6-phosphate phosphatase C-terminal domain-containing protein)
- ttx-3 (LIM/homeobox protein ttx-3)
- unc-130 (Forkhead box protein unc-130)
- zip-8 (bZIP transcription factor 8)
